Set: Pancreas-mast cell
Species: Homo sapiens
Database: Harmonizome dataset Tabula Sapiens Gene-Cell Associations
Description: mast cell from pancreas associated with CL_0000097 (Tabula Sapiens)
Set type: cell type
Association: gene-cell type associations by differential expression of gene across cell types
Measurement: gene expression by RNA-seq

Genes (100):
- CSTB (cystatin B)
- GATM (glycine amidinotransferase)
- LPCAT1 (lysophosphatidylcholine acyltransferase 1)
- SLC45A3 (solute carrier family 45 member 3)
- FDX1 (ferredoxin 1)
- CPB1 (carboxypeptidase B1)
- FTL (ferritin light chain)
- CPA1 (carboxypeptidase A1)
- PRSS2 (serine protease 2)
- MAOB (monoamine oxidase B)
- CHCHD10 (coiled-coil-helix-coiled-coil-helix domain containing 10)
- CISD1 (CDGSH iron sulfur domain 1)
- CTSD (cathepsin D)
- CLU (clusterin)
- LDHB (lactate dehydrogenase B)
- CTRB2 (chymotrypsinogen B2)
- SMARCA1 (SNF2 related chromatin remodeling ATPase 1)
- ACOT7 (acyl-CoA thioesterase 7)
- PRDX2 (peroxiredoxin 2)
- ACAA2 (acetyl-CoA acyltransferase 2)
- GNG5 (G protein subunit gamma 5)
- TMEM176A (transmembrane protein 176A)
- CYSTM1 (cysteine rich transmembrane module containing 1)
- TYROBP (transmembrane immune signaling adaptor TYROBP)
- REG1A (regenerating family member 1 alpha)
- TIMM8B (translocase of inner mitochondrial membrane 8 homolog B)
- GCAT (glycine C-acetyltransferase)
- FGR (FGR proto-oncogene, Src family tyrosine kinase)
- NPC2 (NPC intracellular cholesterol transporter 2)
- CTRB1 (chymotrypsinogen B1)
- UQCR10 (ubiquinol-cytochrome c reductase, complex III subunit X)
- FCER1G (Fc epsilon receptor Ig)
- IL33R (interleukin 33 receptor)
- ATP6V1E1 (ATPase H+ transporting V1 subunit E1)
- HPGD (15-hydroxyprostaglandin dehydrogenase)
- UQCRFS1 (ubiquinol-cytochrome c reductase, Rieske iron-sulfur polypeptide 1)
- MSRB2 (methionine sulfoxide reductase B2)
- UGP2 (UDP-glucose pyrophosphorylase 2)
- GATA2 (GATA binding protein 2)
- COX5A (cytochrome c oxidase subunit 5A)
- HLA-DPA1 (major histocompatibility complex, class II, DP alpha 1)
- ANXA1 (annexin A1)
- RENBP (renin binding protein)
- TPI1 (triosephosphate isomerase 1)
- ALOX5AP (arachidonate 5-lipoxygenase activating protein)
- HMGN3 (high mobility group nucleosomal binding domain 3)
- FAM162A (family with sequence similarity 162 member A)
- EMILIN2 (elastin microfibril interfacer 2)
- PFKFB4 (6-phosphofructo-2-kinase/fructose-2,6-biphosphatase 4)
- MPC2 (mitochondrial pyruvate carrier 2)
- NDUFB1 (NADH:ubiquinone oxidoreductase subunit B1)
- PRDX3 (peroxiredoxin 3)
- PROCR (protein C receptor)
- SYTL3 (synaptotagmin like 3)
- LAIR1 (leukocyte associated immunoglobulin like receptor 1)
- PCBD1 (pterin-4 alpha-carbinolamine dehydratase 1)
- TPSAB1 (tryptase alpha/beta 1)
- LRRC25 (leucine rich repeat containing 25)
- KCNMA1 (potassium calcium-activated channel subfamily M alpha 1)
- SPAG7 (sperm associated antigen 7)
- PEBP1 (phosphatidylethanolamine binding protein 1)
- CELA3A (chymotrypsin like elastase 3A)
- NDUFS8 (NADH:ubiquinone oxidoreductase core subunit S8)
- GCA (grancalcin)
- LAMTOR5 (late endosomal/lysosomal adaptor, MAPK and MTOR activator 5)
- RBM38 (RNA binding motif protein 38)
- FKBP3 (FKBP prolyl isomerase 3)
- RARRES1 (retinoic acid receptor responder 1)
- COX6B1 (cytochrome c oxidase subunit 6B1)
- PLAG1 (PLAG1 zinc finger)
- SULT1A1 (sulfotransferase family 1A member 1)
- NDUFA13 (NADH:ubiquinone oxidoreductase subunit A13)
- COTL1 (coactosin like F-actin binding protein 1)
- SEPHS2 (selenophosphate synthetase 2)
- NDUFB2 (NADH:ubiquinone oxidoreductase subunit B2)
- COX8A (cytochrome c oxidase subunit 8A)
- ASAH1 (N-acylsphingosine amidohydrolase 1)
- LGALS1 (galectin 1)
- COA3 (cytochrome c oxidase assembly factor 3)
- LDHA (lactate dehydrogenase A)
- STMN1 (stathmin 1)
- SLC18A2 (solute carrier family 18 member A2)
- NTM (neurotrimin)
- KRT19 (keratin 19)
- SLC25A3 (solute carrier family 25 member 3)
- ENO1 (enolase 1)
- CLPS (colipase)
- TPST2 (tyrosylprotein sulfotransferase 2)
- COX7C (cytochrome c oxidase subunit 7C)
- TMEM150C (transmembrane protein 150C)
- NDUFA6 (NADH:ubiquinone oxidoreductase subunit A6)
- CYCS (cytochrome c, somatic)
- TCEAL4 (transcription elongation factor A like 4)
- COX5B (cytochrome c oxidase subunit 5B)
- CPPED1 (calcineurin like phosphoesterase domain containing 1)
- NDUFS5 (NADH:ubiquinone oxidoreductase subunit S5)
- TMEM14C (transmembrane protein 14C)
- NDUFB9 (NADH:ubiquinone oxidoreductase subunit B9)
- NDUFC1 (NADH:ubiquinone oxidoreductase subunit C1)
- P2RY14 (purinergic receptor P2Y14)
